Set: mitochondrial fission
Organism: Homo sapiens
Source: Harmonizome dataset GO Biological Process Annotations
Set type: biological process
Association: gene-biological process associations from curated gene annotations
Measurement: association by literature curation
The division of a mitochondrion within a cell to form two or more separate mitochondrial compartments. (Gene Ontology, GO_0000266)
Link: http://amigo.geneontology.org/amigo/term/GO:0000266

Genes (19):
- LPIN1 (lipin 1)
- MIEF1 (mitochondrial elongation factor 1)
- DNM1L (dynamin 1L)
- BAX (BCL2 associated X, apoptosis regulator)
- MTFR2 (mitochondrial fission regulator 2)
- NPTX1 (neuronal pentraxin 1)
- CCAR2 (cell cycle and apoptosis regulator 2)
- MTFP1 (mitochondrial fission process 1)
- ATG3 (autophagy related 3)
- GDAP1 (ganglioside induced differentiation associated protein 1)
- MTFR1 (mitochondrial fission regulator 1)
- OPA1 (OPA1 mitochondrial dynamin like GTPase)
- MUL1 (mitochondrial E3 ubiquitin protein ligase 1)
- COX10 (cytochrome c oxidase assembly factor heme A:farnesyltransferase COX10)
- ERBB4 (erb-b2 receptor tyrosine kinase 4)
- MFF (mitochondrial fission factor)
- FIS1 (fission, mitochondrial 1)
- BNIP3 (BCL2 interacting protein 3)
- PRKN (parkin RBR E3 ubiquitin protein ligase)
